oligodendrocyte development
Homo sapiens, Harmonizome dataset GO Biological Process Annotations 2023

The process aimed at the progression of an oligodendrocyte over time, from initial commitment of the cell to a specific fate, to the fully functional differentiated cell. An oligodendrocyte is a type of glial cell involved in myelinating the axons in the central nervous system. (Gene Ontology, GO_0014003)

Link: http://amigo.geneontology.org/amigo/term/GO_0014003
Set type: biological process
Association: gene-biological process associations from curated gene annotations
Measurement: association by literature curation

Genes (17):
- EIF2B4 (eukaryotic translation initiation factor 2B subunit delta)
- EIF2B2 (eukaryotic translation initiation factor 2B subunit beta)
- PRDM8 (PR/SET domain 8)
- B4GALT6 (beta-1,4-galactosyltransferase 6)
- TPPP (tubulin polymerization promoting protein)
- SOX10 (SRY-box transcription factor 10)
- EIF2B1 (eukaryotic translation initiation factor 2B subunit alpha)
- MYRF (myelin regulatory factor)
- GPM6B (glycoprotein M6B)
- EIF2B3 (eukaryotic translation initiation factor 2B subunit gamma)
- CNTNAP1 (contactin associated protein 1)
- HES5 (hes family bHLH transcription factor 5)
- PLP1 (proteolipid protein 1)
- B4GALT5 (beta-1,4-galactosyltransferase 5)
- EIF2B5 (eukaryotic translation initiation factor 2B subunit epsilon)
- ZNF488 (zinc finger protein 488)
- NSUN5 (NOP2/Sun RNA methyltransferase 5)
